GO term: cellular response to interleukin-4
Species: Canis lupus familiaris
Database: Gene Ontology annotations
Description: Any process that results in a change in state or activity of a cell (in terms of movement, secretion, enzyme production, gene expression, etc.) as a result of an interleukin-4 stimulus.
Identifier: GO:0071353
Synonyms: cellular response to IL-4
Parent terms: is a response to interleukin-4; is a cellular response to cytokine stimulus
Child terms with annotated genes: interleukin-4-mediated signaling pathway (6)
Aspect: biological process
Evidence codes: IEA electronic annotation

Genes annotated directly: involved in, IEA (5):
- DCSTAMP (dendrocyte expressed seven transmembrane protein)
- GATA3 (GATA binding protein 3)
- LEF1 (lymphoid enhancer binding factor 1)
- RUFY4 (RUN and FYVE domain containing 4)
- SHPK (sedoheptulokinase)

Further genes annotated to more specific terms (6):
IL4, IL4R, JAK1, JAK3, STAT5A, STAT6
